# RPN12

Organism: Saccharomyces cerevisiae
Source: YeastEnrichr library PPI Hubs BioGRID 2018
Set type: interaction partners of the named gene

Genes (70):
SSB2 SEM1 DHH1 KIC1 RPN9 RPT5 STS1 RPN3 FUN30 MPT5 PRP9 PRE5 RPT2 RPN13 RPN10 RNR3 RPN8 PRE9 RVB2 ECM29 LSM8 PUP1 RPT3 ERV46 PRE6
HSM3 NOB1 RPN12 CDC31 PRE10 ESC1 RPN4 YKU80 ILS1 DBP3 RPL3 UFO1 RPN11 RPT1 VAM6 VPS45 RPT6 CSM3 TOR2 INO80 NAS6 RPN2 MET4 DSK2 RPN1
YTA12 DDI1 RPT4 XPT1 MOT1 SEC18 RPN6 MLP2 NOP14 TFC3 LAS17 SBP1 UBP6 PRE8 RAD23 PAC2 RPN7 RPN5 PRE1 DON1
